Set: GOMF_ARACHIDONATE_11_12_EPOXYGENASE_ACTIVITY
Species: Homo sapiens
Database: MSigDB 2026.2.Hs, GO molecular function
Description: arachidonate 11,12-epoxygenase activity
Exact source: GO:0008405

Members (7):
CYP1B1 CYP2J2 CYP2C9 CYP1A1 CYP2C19 CYP2D6 CYP2C8
